THAP10
Homo sapiens, Harmonizome dataset Pathway Commons Protein-Protein Interactions

THAP domain containing 10. This gene encodes a member of a family of proteins sharing an N-terminal Thanatos-associated domain. The Thanatos-associated domain contains a zinc finger signature similar to DNA-binding domains. This gene is part of a bidirectional gene pair on the long arm of chromosome 15 that is regulated by estrogen and may play a role in breast cancer. [provided by RefSeq, Nov 2010] (NCBI Entrez Gene Database, 56906)

Link: http://www.ncbi.nlm.nih.gov/gene/56906
Set type: interacting protein
Association: protein-protein associations from low-throughput or high-throughput protein-protein interaction data
Measurement: association by data aggregation

Genes (6):
- CCNDBP1 (cyclin D1 binding protein 1)
- DYNLL2 (dynein light chain LC8-type 2)
- ELAVL1 (ELAV like RNA binding protein 1)
- HNF1A (HNF1 homeobox A)
- KRTAP4-12 (keratin associated protein 4-12)
- ONECUT1 (one cut homeobox 1)
